# intersegmental vein

Organism: Danio rerio
Source: FishEnrichr library Phenotype GeneRIF Predicted zscore
Set type: genes predicted for the term from their co-expression with genes already linked to it

Genes (102):
- abrab (actin binding Rho activating protein b)
- ackr3b (atypical chemokine receptor 3b)
- acvrl1 (activin A receptor like type 1)
- add3a (adducin 3 (gamma) a)
- adgra2 (adhesion G protein-coupled receptor A2)
- ahr2 (aryl hydrocarbon receptor 2)
- amotl2a (angiomotin like 2a)
- aqp1a.1 (aquaporin 1 (Colton blood group) a, tandem duplicate 1)
- aqp8a.1 (aquaporin 8a, tandem duplicate 1)
- bmp10 (bone morphogenetic protein 10)
- cav1 (caveolin 1)
- ccdc80 (coiled-coil domain containing 80)
- cdh5 (cadherin 5)
- cmlc1 (cardiac myosin light chain-1)
- cnn2 (calponin 2)
- creb3l2 (cAMP responsive element binding protein 3 like 2)
- crip2 (cysteine rich protein 2)
- csrp1a (cysteine and glycine rich protein 1a)
- cxcl18b (chemokine (C-X-C motif) ligand 18b)
- cyp1c1 (cytochrome P450, family 1, subfamily C, polypeptide 1)
- dhh (desert hedgehog signaling molecule)
- dll4 (delta like canonical Notch ligand 4)
- dlx4b (distal-less homeobox 4b)
- dusp6 (dual specificity phosphatase 6)
- dysf (dysferlin, limb girdle muscular dystrophy 2B (autosomal recessive))
- ednraa (endothelin receptor type Aa)
- egfl7 (EGF like domain multiple 7)
- egfra (epidermal growth factor receptor a (erythroblastic leukemia viral (v-erb-b) oncogene homolog, avian))
- egr1 (early growth response 1)
- epas1b (endothelial PAS domain protein 1b)
- erg (ETS transcription factor ERG)
- esama (endothelial cell adhesion molecule a)
- etsrp (ETS1-related protein)
- flt1 (fms related receptor tyrosine kinase 1)
- flt4 (fms related receptor tyrosine kinase 4)
- fosab (Fos proto-oncogene, AP-1 transcription factor subunit b)
- fosl2 (FOS like 2, AP-1 transcription factor subunit)
- frem1b (Fras1 related extracellular matrix 1b)
- gas6 (growth arrest specific 6)
- gata4 (GATA binding protein 4)
- gata5 (GATA binding protein 5)
- gna12a (G protein subunit alpha 12a)
- heg1 (heart development protein with EGF like domains 1)
- hspa12b (heat shock protein family A (Hsp70) member 12B)
- hspb7 (heat shock protein family B (small) member 7)
- igf2b (insulin like growth factor 2b)
- il6st (interleukin 6 cytokine family signal transduce)
- jdp2b (Jun dimerization protein 2b)
- kank2 (KN motif and ankyrin repeat domains 2)
- kdr (kinase insert domain receptor (a type III receptor tyrosine kinase))
- kdrl (kinase insert domain receptor like)
- klf2b (KLF transcription factor 2b)
- klf6a (KLF transcription factor 6a)
- lama5 (laminin subunit alpha 5)
- ldb2a (LIM domain binding 2a)
- lrp5 (low density lipoprotein receptor-related protein 5)
- ltbp3 (latent transforming growth factor beta binding protein 3)
- macf1a (microtubule actin crosslinking factor 1a)
- mcamb (melanoma cell adhesion molecule b)
- msna (moesin a)
- msrb3 (methionine sulfoxide reductase B3)
- mul2 (mitochondrial E3 ubiquitin protein ligase 2)
- mvp (major vault protein)
- mylk3 (myosin light chain kinase 3)
- myo18ab (myosin XVIIIA b)
- myo1cb (myosin Ic, paralog b)
- myo1ea (myosin IEa)
- notch1b (notch receptor 1b)
- nppa (natriuretic peptide A)
- pdgfrb (platelet-derived growth factor receptor, beta polypeptide)
- piezo1 (piezo type mechanosensitive ion channel component 1 (Er blood group))
- popdc2 (popeye domain cAMP effector 2)
- ppp2r3a (protein phosphatase 2, regulatory subunit B'', alpha)
- rhoua (ras homolog family member Ua)
- rnf207b (ring finger protein 207b)
- rock2a (rho-associated, coiled-coil containing protein kinase 2a)
- sele (selectin E)
- sema6d (semaphorin 6D)
- smad3a (SMAD family member 3a)
- socs3a (suppressor of cytokine signaling 3a)
- sox18 (SRY-box transcription factor 18)
- sox7 (SRY-box transcription factor 7)
- spry4 (sprouty homolog 4 (Drosophila))
- stab2 (stabilin 2)
- tbx20 (T-box transcription factor 20)
- tek (TEK tyrosine kinase, endothelial)
- tgfb1a (transforming growth factor, beta 1a)
- tgfb2 (transforming growth factor, beta 2)
- tgfb3 (transforming growth factor, beta 3)
- tie1 (tyrosine kinase with immunoglobulin-like and EGF-like domains 1)
- timp2a (TIMP metallopeptidase inhibitor 2a)
- tjp1a (tight junction protein 1a)
- tll1 (tolloid-like 1)
- tmem88a (transmembrane protein 88 a)
- tnfrsf1a (tumor necrosis factor receptor superfamily, member 1a)
- tnnt2a (troponin T type 2a (cardiac))
- trpv4 (transient receptor potential cation channel, subfamily V, member 4)
- urp1 (urotensin-related peptide 1)
- vclb (vinculin b)
- wt1b (WT1 transcription factor b)
- wwtr1 (WW domain containing transcription regulator 1)
- zbtb4 (zinc finger and BTB domain containing 4)
